# microtubule associated complex

Organism: Candida dubliniensis CD36
Source: Gene Ontology annotations
Aspect: cellular component
Evidence codes: IEA electronic annotation

Any multimeric complex connected to a microtubule.

Genes annotated directly (1):
- CD36_16295 (dynein light chain): part of, IEA

Further genes annotated to more specific terms (3):
CD36_35180, DYN1, KAR3

Identifier: GO:0005875
Parent terms: is a protein-containing complex; part of microtubule cytoskeleton
Child terms with annotated genes: dynactin complex (1); kinesin complex (1); dynein complex (2)
